# encephalomyelitis

Organism: Rattus norvegicus
Source: Alliance of Genome Resources disease annotations
Evidence codes: IAGP association of genotype and phenotype; IDA direct assay; IEA electronic annotation; IEP expression pattern; IMP mutant phenotype

A general term indicating inflammation of the BRAIN and SPINAL CORD, often used to indicate an infectious process, but also applicable to a variety of autoimmune and toxic-metabolic conditions. There is significant overlap regarding the usage of this term and ENCEPHALITIS in the literature.

Associated genes (111):
- Cxcr3 (C-X-C motif chemokine receptor 3): implicated, IMP PMID:21038468
- Slpi (secretory leukocyte peptidase inhibitor): implicated, IDA PMID:22436018
- Ciita (class II, major histocompatibility complex, transactivator): implicated, IAGP PMID:15821736
- Ccl11 (C-C motif chemokine ligand 11): marker, IEP PMID:19865101
- Srsf9 (serine and arginine rich splicing factor 9): implicated via orthology, IEA based on SRSF9 (Hsa)
- Il13 (interleukin 13): implicated via orthology, IEA based on IL13 (Hsa)
- Tgfb2 (transforming growth factor, beta 2): marker, IEP PMID:17204936
- Casp3 (caspase 3): marker, IEP PMID:18521931
- Il18 (interleukin 18): marker, IEP PMID:9846824 | implicated, IMP PMID:9834127
- Timp3 (TIMP metallopeptidase inhibitor 3): marker, IEP PMID:15878627
- RT1-B (RT1 class II, locus B): implicated via orthology, IEA based on HLA-DQB1 (Hsa)
- Dab2 (DAB adaptor protein 2): marker, IEP PMID:21890121
- Rangrf (RAN guanine nucleotide release factor): implicated, IDA PMID:8557821
- Rhoa (ras homolog family member A): marker, IEP PMID:17983427
- C6 (complement C6): implicated, IAGP PMID:11970970
- RT1-Ba (RT1 class II, locus Ba): implicated, IMP PMID:16723470; IMP PMID:18050272; IDA PMID:9834080
- Ccl2 (C-C motif chemokine ligand 2): marker, IEP PMID:11241588; IEP PMID:12098510; IEP PMID:17666800; 1 more
- Ccl5 (C-C motif chemokine ligand 5): marker, IEP PMID:17666800
- Il1rn (interleukin 1 receptor antagonist): implicated via orthology, IEA based on IL1RN (Hsa)
- Casp8 (caspase 8): marker, IEP PMID:18521931
- Mag (myelin-associated glycoprotein): marker, IEP PMID:9820787
- Fgf2 (fibroblast growth factor 2): marker, IEP PMID:9814819
- Mapt (microtubule-associated protein tau): implicated, IDA PMID:15494405
- Nefl (neurofilament light chain): marker, IEP PMID:16182933
- Ifnb1 (interferon beta 1): implicated, IDA PMID:19380780; IDA PMID:8955226; IMP PMID:18997868
- Pdgfb (platelet derived growth factor subunit B): implicated, IDA PMID:16042218
- Gpx3 (glutathione peroxidase 3): marker, IEP PMID:22320401
- Il17a (interleukin 17A): marker, IEP PMID:19233473 | implicated, IDA PMID:20003332
- Mog (myelin oligodendrocyte glycoprotein): implicated via orthology, IEA based on MOG (Hsa) | marker, IEP PMID:12799014 | implicated, IDA PMID:10384097
- Ptn (pleiotrophin): marker, IEP PMID:9814819
- Qki (QKI, KH domain containing RNA binding): marker, IEP PMID:22740327
- Pdgfrb (platelet derived growth factor receptor beta): implicated, IDA PMID:16042218
- Ccr2 (C-C motif chemokine receptor 2): marker, IEP PMID:9655467
- Tnf (tumor necrosis factor): marker, IEP PMID:11421579
- Plp1 (proteolipid protein 1): implicated via orthology, IEA based on PLP1 (Hsa)
- Aif1 (allograft inflammatory factor 1): marker, IEP PMID:19246105
- Mmp9 (matrix metallopeptidase 9): marker, IEP PMID:22800566; IEP PMID:9549496
- Ccl1 (C-C motif chemokine ligand 1): marker, IEP PMID:19865101
- Pdgfra (platelet derived growth factor receptor alpha): implicated, IDA PMID:16042218
- Flt1 (Fms related receptor tyrosine kinase 1): implicated via orthology, IEA based on FLT1 (Hsa)
- Ctsc (cathepsin C): marker, IEP PMID:843913
- Cd4 (Cd4 molecule): marker, IEP PMID:9138014 | implicated, IMP PMID:3097071
- Cacna1b (calcium voltage-gated channel subunit alpha1 B): marker, IEP PMID:11353727
- Jak3 (Janus kinase 3): implicated, IDA PMID:25012120
- RT1-Db2 (RT1 class II, locus Db2): implicated via orthology, IEA based on HLA-DRB1 (Hsa)
- Cspg4 (chondroitin sulfate proteoglycan 4): marker, IEP PMID:20162860
- Ptgs1 (prostaglandin-endoperoxide synthase 1): marker, IEP PMID:10229132
- Ctla4 (cytotoxic T-lymphocyte-associated protein 4): implicated via orthology, IEA based on CTLA4 (Hsa)
- Cd86 (CD86 molecule): marker, IEP PMID:20451260
- Cx3cr1 (C-X3-C motif chemokine receptor 1): implicated, IMP PMID:24706865 | marker, IEP PMID:16053521
- Ngf (nerve growth factor): marker, IEP PMID:8866783
- Cpb2 (carboxypeptidase B2): marker, IEP PMID:22768796
- Shh (sonic hedgehog signaling molecule): marker, IEP PMID:15892298
- Vegfa (vascular endothelial growth factor A): marker via orthology, IEA based on VEGFA (Hsa) | implicated, IDA PMID:12387457 | marker, IEP PMID:17083617
- Vcam1 (vascular cell adhesion molecule 1): implicated, IDA PMID:12196270
- Stat4 (signal transducer and activator of transcription 4): marker, IEP PMID:11240014
- Mmp7 (matrix metallopeptidase 7): marker, IEP PMID:9549496
- Ngfr (nerve growth factor receptor): marker, IEP PMID:8866783
- Il16 (interleukin 16): implicated, IMP PMID:17641011
- Akap12 (A-kinase anchoring protein 12): marker, IEP PMID:20155814
- Apoe (apolipoprotein E): marker, IEP PMID:28578430
- Ccl3 (C-C motif chemokine ligand 3): marker, IEP PMID:17666800
- Tbx21 (T-box transcription factor 21): marker, IEP PMID:22800566
- Tgfb1 (transforming growth factor, beta 1): marker, IEP PMID:17204936
- Havcr2 (hepatitis A virus cellular receptor 2): marker, IEP PMID:15913792
- Il22 (interleukin 22): marker, IEP PMID:19269041
- Mmp2 (matrix metallopeptidase 2): implicated, IDA PMID:19922364
- Igf1 (insulin-like growth factor 1): implicated via orthology, IEA based on IGF1 (Hsa)
- Casp9 (caspase 9): marker, IEP PMID:18521931
- Il6 (interleukin 6): marker, IEP PMID:9358769
- Entpd1 (ectonucleoside triphosphate diphosphohydrolase 1): marker, IEP PMID:19524108
- Cnp (2',3'-cyclic nucleotide 3' phosphodiesterase): implicated, IDA PMID:10650887; IDA PMID:21107918; IDA PMID:7541143
- Ntrk1 (neurotrophic receptor tyrosine kinase 1): marker, IEP PMID:15589512
- Mbp (myelin basic protein): implicated via orthology, IEA based on MBP (Hsa)
- Ncam1 (neural cell adhesion molecule 1): marker, IEP PMID:17064783
- Ccr5 (C-C motif chemokine receptor 5): marker, IEP PMID:17484785
- RT1-Bb (RT1 class II, locus Bb): implicated, IMP PMID:16723470; IDA PMID:9834080 | implicated via orthology, IEA based on HLA-DQB1 (Hsa)
- A2m (alpha-2-macroglobulin): implicated, IDA PMID:1710603
- Olig2 (oligodendrocyte transcription factor 2): marker, IEP PMID:29682587
- Lta (lymphotoxin alpha): marker, IEP PMID:7593556; IEP PMID:9184655
- Il2ra (interleukin 2 receptor subunit alpha): marker, IEP PMID:19269041
- Faslg (Fas ligand): implicated via orthology, IEA based on FASLG (Hsa)
- Tlr4 (toll-like receptor 4): marker, IEP PMID:18644848; IEP PMID:33358978
- Ikzf4 (IKAROS family zinc finger 4): implicated via orthology, IEA based on Ikzf4 (Mmu)
- Il12b (interleukin 12B): marker, IEP PMID:19233473
- Spp1 (secreted phosphoprotein 1): implicated, IDA PMID:11721059
- RT1-Da (RT1 class II, locus Da): implicated via orthology, IEA based on HLA-DRA (Hsa)
- Cx3cl1 (C-X3-C motif chemokine ligand 1): marker, IEP PMID:16053521
- Sncb (synuclein, beta): implicated, IDA PMID:12496452
- Il21 (interleukin 21): implicated, IDA PMID:18997868
- B2m (beta-2 microglobulin): marker via orthology, IEA based on B2M (Hsa)
- Mdk (midkine): marker, IEP PMID:9814819
- Itga4 (integrin subunit alpha 4): implicated, IDA PMID:18722022; IMP PMID:12626659
- Bdnf (brain-derived neurotrophic factor): marker, IEP PMID:23212569
- Il10 (interleukin 10): implicated, IDA PMID:23872438
- Cd28 (Cd28 molecule): implicated, IMP PMID:16061730
- Tlr2 (toll-like receptor 2): marker, IEP PMID:18644848; IEP PMID:33358978
- Ghrl (ghrelin and obestatin prepropeptide): implicated, IDA PMID:19620309
- C3 (complement C3): marker, IEP PMID:22320401
- Ptgs2 (prostaglandin-endoperoxide synthase 2): marker, IEP PMID:10229132
- Cd80 (Cd80 molecule): implicated, IMP PMID:9379015
- Adam17 (ADAM metallopeptidase domain 17): marker, IEP PMID:15878627
- Aqp4 (aquaporin 4): marker, IEP PMID:21157915
- Anxa1 (annexin A1): marker, IEP PMID:9472682
- Ccr1 (C-C motif chemokine receptor 1): implicated, IMP PMID:14512166 | marker, IEP PMID:14655765
- Hmgcr (3-hydroxy-3-methylglutaryl-CoA reductase): implicated, IMP PMID:14691063
- RT1-Db1 (RT1 class II, locus Db1): implicated via orthology, IEA based on HLA-DRB1 (Hsa)
- Cav3 (caveolin 3): marker, IEP PMID:15925413
- Il4 (interleukin 4): marker, IEP PMID:1383385
- Il10ra (interleukin 10 receptor subunit alpha): marker, IEP PMID:12620647
- Il18r1 (interleukin 18 receptor 1): marker, IEP PMID:19269041

Further genes annotated to more specific terms (10):
Ccl24, Cxcl9, Disc1, Ifng, Kir3dl1, Prf1, Ren, Serpinf1, Slc6a4, Trpc6

Identifier: DOID:640
Synonyms: encephalitis &/or myelitis; inflammatory encephalomyelitis; myeloencephalitis
Parent terms: is a central nervous system disease; is a Inflammation
Child terms with annotated genes: acute disseminated encephalomyelitis (6); chronic fatigue syndrome (14)
